combined T cell and B cell immunodeficiency
Xenopus tropicalis, Alliance of Genome Resources disease annotations

A primary immunodeficiency disease characterized by impaired T cell-mediated immunity and impaired B cell mediated humoral immunity.

Identifier: DOID:628
Synonyms: CIDX; combined T and B cell immunodeficiency; congenital combined immunodeficiency; IMD6; immunodeficiency 6; XCID
Parent terms: is a X-linked monogenic disease; is a combined immunodeficiency
Child terms with annotated genes: DNA ligase IV deficiency (1); CD40 ligand deficiency (2); immunodeficiency with hyper IgM type 3 (1); immunodeficiency 98 (2); immunodeficiency 99 (1); immunodeficiency 120 (1); X-linked immunodeficiency with magnesium defect, Epstein-Barr virus infection, and neoplasia (1); immunodeficiency 16 (1); immunodeficiency 37 (1); immunodeficiency 36 (1); immunodeficiency 40 (1); immunodeficiency 23 (1); immunodeficiency 60 (1); immunodeficiency 15A (1); immunodeficiency 56 (1); immunodeficiency 58 (1); immunodeficiency 53 (1); immunodeficiency 70 (1); purine nucleoside phosphorylase deficiency (1); leukocyte adhesion deficiency (3)
Evidence codes: IEA electronic annotation

Associated genes (2):
- cd40lg (CD40 ligand (TNF superfamily, member 5, hyper-IgM syndrome)): implicated via orthology, IEA based on CD40LG (Hsa)
- il2rg (interleukin 2 receptor subunit gamma): implicated via orthology, IEA based on IL2RG (Hsa), Il2rg (Mmu), Il2rg (Rno)

Further genes annotated to more specific terms (23):
tnfrsf4, rasgrp2, pgm3, itgb2, bcl10, dock2, magt1, pold1, LOC100495962, tlr8, cd40, ikbkb, lig4, carmil2, ikbkg, pik3r1, il21r, ivns1abp, pnp, fermt3, bach2, ctnnbl1, relb
